GO term: mitotic spindle pole body duplication
Species: Candida parapsilosis CDC317
Database: Gene Ontology annotations
Description: Any spindle pole body duplication that is involved in the mitotic cell cycle.
Identifier: GO:1903087
Synonyms: spindle pole body assembly involved in mitotic cell cycle; spindle pole body biogenesis involved in mitotic cell cycle; spindle pole body biosynthesis involved in mitotic cell cycle; spindle pole body duplication associated with nuclear envelope involved in mitotic cell cycle; spindle pole body duplication in cytoplasm involved in mitotic cell cycle; spindle pole body duplication involved in mitotic cell cycle
Parent terms: is a spindle pole body duplication; is a mitotic cell cycle process
Aspect: biological process
Evidence codes: IEA electronic annotation

Genes annotated directly (2):
- CPAR2_202320 (centrin): acts upstream of or within, IEA
- TUB2 (beta-1 tubulin): acts upstream of or within, IEA
